Gene list: PRDM5
Species: Homo sapiens
Database: Enrichr library Enrichr Submissions TF-Gene Coocurrence
Set type: genes that most often occur with a transcription factor in gene lists submitted by users
Resource: http://amp.pharm.mssm.edu/Enrichr

Genes (299):
ABCA1, ABLIM1, ACTA2, ADAMTS1, ADAMTS9, ADGRL2, AHNAK, AKAP12, ALCAM, ANGPT1, ANK1, ANK2, ANK3, ANTXR1, ANTXR2, ANXA1, ARHGAP42, ASPH, ATF3, AURKB, AUTS2, AXL, BASP1, BCAT1, BCL6,
BHLHE40, BICC1, BMPR1B, BNC2, CACHD1, CACNA1A, CACNA2D1, CADM1, CADPS2, CALD1, CAMK2D, CAV1, CCN1, CCN2, CCND1, CCND2, CD109, CDH11, CDH13, CDH2, CDK14, CDK6, CDKN1A, CELF2, CELSR1,
CFH, CHD6, CHD7, CHEK2, COL12A1, COL1A1, COL1A2, COL3A1, COL4A1, COL4A2, COL5A1, COL5A2, COL6A3, COLEC11, CREB5, CRIM1, CXCL10, CXCL12, CYP1B1, DAB2, DCLK1, DCN, DDAH1, DDR2, DLC1,
DMD, DOCK4, DPYD, DPYSL2, DPYSL3, DST, DTNA, DUSP1, DUSP6, EBF1, EDIL3, EDNRB, EFEMP1, EFNA5, EGFR, EGR1, EMP1, ENAH, EPHA7, ETS1, ETV1, EYA4, FANCA, FAT1, FAT4,
FBN1, FBN2, FERMT2, FGFR1, FGFR2, FKBP5, FLRT2, FN1, FOS, FOXP1, FRMD4A, FRMD4B, FST, FSTL1, FZD9, GASK1B, GJA1, GLI2, GLI3, GLIS3, GPC6, GRB10, GULP1, HDAC9, HECA,
HHAT, HOOK1, HOOK2, ID3, IGFBP3, IGFBP5, IL1R1, INPP4B, IQGAP2, IRS1, ITGA8, JAG1, JUN, KALRN, KANK1, KCNMA1, KDR, KIAA1217, KIT, KLF4, LAMA2, LAMB1, LGALS12, LHFPL6, LIFR,
LPAR1, LPL, LPP, LRIG1, LTBP1, MAGI2, MATN2, MDFIC, MECOM, MEIS1, MEIS2, MITF, MLF2, MME, MMP2, MRTFA, MSRB3, MYC, MYLK, MYO10, MYOF, NAV2, NBEA, NCAM1, NCOA3,
NECTIN3, NEDD4L, NFIA, NFIB, NIBAN1, NID1, NR2F2, NRG1, NRP1, NRP2, P3H2, PALLD, PARD3, PARD3B, PBX1, PCDH18, PCDH7, PCDHB16, PCDHGA5, PCSK5, PDGFC, PDGFRA, PDPK1, PHACTR2, PHLDB2,
PIGU, PITRM1, PKN1, PLA2G4A, PLAGL1, PLCB4, PLCE1, PLOD2, PLPP3, PLXDC2, POLR1G, PPARG, PPARGC1A, PREX2, PRG2, PRKCSH, PRKD1, PRKG1, PRNP, PROS1, PSAT1, PSD3, PTGS2, PTP4A3, PTPN14,
PTPRD, PTPRG, PTPRK, PTPRM, PXDN, RAI14, RBMS3, RHOJ, ROBO1, ROBO2, ROR1, RORA, RUNX1T1, S1PR1, SASH1, SEMA3A, SEMA3C, SEMA3D, SEMA5A, SEMA6D, SERPINB8, SERPINE1, SERPINE2, SERPINF1, SFRP1,
SFRP2, SGK1, SLC4A4, SLC7A11, SLC8A1, SLIT2, SLIT3, SMO, SORBS1, SORBS2, SOX5, SPARC, SPP1, SPRY1, STARD13, SULF1, SULF2, SVIL, SYNE1, SYTL2, TCF4, TCF7L2, TEAD1, TENM4, TFPI,
TGFB2, TGFBR2, TGFBR3, THBS1, THRB, TIMP3, TINAGL1, TMEM47, TNC, TNS1, TNS3, TRPS1, UTRN, VCAN, VEGFA, VIM, VSIG2, WNT5A, ZBTB16, ZBTB20, ZEB2, ZFHX4, ZFP36L1, ZFPM2
